# MP:0010856 dilated respiratory conducting tubes

Organism: Mus musculus
Source: Enrichr library MGI Mammalian Phenotype 2017
Set type: genes associated with a phenotype

Genes (14):
- Rab38 (RAB38, member RAS oncogene family)
- Egfr (epidermal growth factor receptor)
- Fut8 (fucosyltransferase 8)
- Gata4 (GATA binding protein 4)
- Atp7a (ATPase, copper transporting, alpha polypeptide)
- Loxl1 (lysyl oxidase-like 1)
- Mmp14 (matrix metallopeptidase 14 (membrane-inserted))
- Tgfb3 (transforming growth factor, beta 3)
- Nkx2-1 (NK2 homeobox 1)
- Adam17 (a disintegrin and metallopeptidase domain 17)
- Lox (lysyl oxidase)
- Itga8 (integrin alpha 8)
- Tgfb2 (transforming growth factor, beta 2)
- Npas3 (neuronal PAS domain protein 3)
